Organism: Homo sapiens
Source: Harmonizome dataset GeneRIF Biological Term Annotations
Set type: biological term
Association: gene-biological term associations from literature-supported statements describing functions of genes
Measurement: association by literature curation

Genes (7):
ACE, CNDP1, CST3, LRP2, MPO, POSTN, SERPINF1

Gene list: nephropathies
